peripheral nervous system degeneration
Mus musculus (genes given as human orthologs), Harmonizome dataset MPO Gene-Phenotype Associations

a retrogressive impairment of function or destruction of the ganglia and peripheral nerves that lie outside the brain and spinal cord (Mammalian Phenotype Ontology, MP_0000958)

Link: http://www.informatics.jax.org/searches/Phat.cgi?id=MP:0000958
Set type: phenotype
Association: gene-phenotype associations from phenotyping studies of knockout mice
Measurement: association by various assays depending on phenotype

Genes (9):
- SLC12A6 (solute carrier family 12 member 6)
- NMNAT2 (nicotinamide nucleotide adenylyltransferase 2)
- LPIN1 (lipin 1)
- ARSB (arylsulfatase B)
- GALC (galactosylceramidase)
- NDRG1 (N-myc downstream regulated 1)
- DST (dystonin)
- SCYL1 (SCY1 like pseudokinase 1)
- SCN8A (sodium voltage-gated channel alpha subunit 8)
